# MST1R (macrophage stimulating 1 receptor)

Organism: Homo sapiens
Source: KEA3, PhosphoSitePlus 2021 library
Content: substrates from PhosphoSitePlus

Substrates (2):
GJB1 MET
